# Downregulated gene under CpG treatment

Organism: Homo sapiens
Source: Enrichr library Enrichr Users Contributed Lists 2020
Set type: gene lists contributed by users
Resource: https://maayanlab.cloud/Enrichr

Genes (703):
MGAT5 ERP27 CLDN23 HES6 MUC20 KCNQ1 CCDC30 TMX4 PPBP PRICKLE1 LAT SESN3 ARID5B PRKCE EHMT1 CHI3L1 TSPOAP1 TFAP2E RGS1 PKP4 SLC16A11 AZIN2 TSHZ2 FRAT1 SLC2A3
PSG4 ORM1 SORT1 SLC2A14 DGKE UBE2QL1 TAL2 QPCTL SUSD3 PDE9A TNIK RAPGEF2 BICD2 FCGR3B ZBTB16 ANK3 CYP1B1 IL3RA DOCK4 CLEC5A ADHFE1 AMT MST1L SSPN STOX1
CELSR1 SLC22A17 CRISP3 SCIMP DMD ARHGAP9 ATP8B4 PSD3 PADI2 NEB HPCAL1 ST3GAL4 TRABD FSTL4 FCN2 RCN3 PLEKHB1 KLF3 SERINC4 DGCR6L SLC35G4 BPI NPR2 TAGLN C1QL3
KCNA3 VASN DBNDD2 KLHDC7B C3AR1 COL18A1 THEMIS2 RASSF6 MYO7B MEGF6 CTSL ZNF704 CAMP CDK18 CR1 ITK GABARAPL3 GPRIN3 DCHS1 ITIH5 SNX30 UTRN CD177 CFP SLC1A2
MGAM SARAF ANXA1 KRT18 F2R CERK DGCR6 MDGA1 SEMA4D GJA3 STAR SULT1A2 MIB2 PCOLCE DNAJC22 DPEP2 MGAT5B MTCP1 LHPP TLR4 METTL8 NDRG1 RGS2 CCDC78 PPP2R3A
EEPD1 PLXND1 PYGL CHST15 FAM229A BCL9L RASGEF1B YPEL4 ZCCHC12 LRWD1 KLHL17 CXCL1 SHISA8 ZDBF2 ANO8 KLK7 RHPN2P1 ABCG1 NUMBL CACNA2D2 TTC21A OVGP1 MVB12B SNN CEACAM5
EMP1 ACTN1 IDUA PFKFB3 ABLIM2 ZCCHC24 HGSNAT CAPN12 FSBP SOX12 PEG10 RUMY2 AMDHD1 PXDC1 PLEKHG3 GPR35 NINL ANXA3 ARRB2 RASGRP2 DRC10 KIFC2 S100A8 CTSV CHPT1
ZNF821 GRIK4 FCGRT RHPN2 RILPL1 OLR1 RMI2 EPHB6 NOXA1 LY9 GDPD3 CYTH3 TRIM50 CD28 ACVR1C CYTIP LGALS3BP COL7A1 KLRC4-KLRK1 OR2A42 EGFL8 NR4A2 TCEA2 CCDC183 CSF1R
RNF166 CEACAM21 NLRP6 CNR1 FAM156A PYGM MAN1C1 DIRAS1 NOTCH4 STMN3 CD3G TJP3 AOAH PNPLA7 RAMP1 EBF4 AFF2 TBC1D9 AMY2A SNAI3 SHISA2 DENND3 SELPLG CCDC136 AMY1C
ARHGAP27 NRP1 TMCC2 CYP4F3 NRBP2 IFITM10 RANBP2 SULT1A1 DLG3 ORM2 NEO1 GFOD1 GRAMD1C LPL NMT2 MTURN APBB2 PDK4 STBD1 ABCA1 BAIAP2 EFEMP2 GPNMB SYNE2 AMY1A
LRRC4 DEFA5 CEBPA FOLR2 S1PR1 TGM2 ITIH4 AS3MT BICDL1 JUND SOX4 ZFP36L2 SNX9 IL18R1 OPRL1 SBK1 SYNGR3 NINJ2 ADCY4 HSBP1L1 DAB2IP AMN CAMKK1 PNPLA2 ASAP3
KDM7A CCDC187 GABARAPL1 OSCAR FOSL2 LRRC25 GPRASP1 PDE7B PSG6 CACNA2D4 FCGR3A SDK2 POU6F1 TMEM38A TENM4 SLC26A11 ARRB1 IL23A CXCR4 BST1 GKAP1 KAT6B PDE4D AMIGO1 ACAP3
PPFIA4 CDA MROH6 CD244 CARNS1 LTBP3 FOLR3 ARIH2OS PSG1 RELL1 FAM131C DOK4 NSUN7 LMNTD2 PGAM2 PRKCB RGCC CD3E IRAK2 FHDC1 ISG20 IGF1R SPPL2B PFKFB4 COL9A3
ETNK2 PILRB CXCL2 FBXO2 CSGALNACT1 ARHGAP6 ABCD1 DNAJB13 AMY2B ENG PTPN14 SLC35G5 TCP11L2 TNNI2 WDR19 FAM222A OR2A1 LZTS3 TCAP CSNK1E CHAD ANKRD37 SGSM2 MMP25 JMJD7-PLA2G4B
GPR155 MYLIP ARHGAP44 NEIL1 TPM2 MBOAT2 MFGE8 NLRP12 PCP2 LINGO3 MBNL2 MYH3 ANKRD63 RALGDS TMED7 OR13A1 FAM13A GAB4 DSG2 IER5L NLGN2 DOK7 FGF9 MAF MGAT4A
ADGRB1 WHRN MLXIP SPRY1 SPOCK2 ARHGAP22 IRF2BPL DAPK2 CACNA1F SULT1A3 TCF7L1 FLT3 LRP1 ZNF618 LIN7B BAIAP3 FNDC11 WNT3 CSF3R ACACB HAGHL ZCWPW1 TSC22D1 ABCA13 CEP126
TNS1 GNRH1 CEACAM1 HHAT ULK1 VPREB3 ATP1A3 TP53INP1 YPEL3 ZDHHC19 PSG3 TBXAS1 TMEM140 PIK3IP1 CYGB ARHGEF10L SERPINF2 RSAD2 SCX RASGEF1A RUMY4 STAT4 DGKA GIPR CORO2B
IGF2BP2 ZSWIM6 SPTBN5 EPHX1 PGLYRP1 MCEMP1 CHST11 VCAN VSIR MMP8 PDGFRB TRIB1 SLC35G3 PSG8 KLHL24 ZNF365 EIF4E3 SLC6A16 CCR1 MDK SLC17A7 SIGIRR IL11RA SPATS2L TYROBP
ANKRD34A RHBDF1 SULT1A4 WSCD2 TMED7-TICAM2 HIP1R RIMKLA TNFRSF13C PLA2G7 TRIM55 ARHGEF40 CD24 EIF2AK3 CDC25B ARG1 ZAP70 FAM156B TMEM220 DLL1 GAL3ST4 NDRG2 STRC GPR146 FBP1 SLC35G6
ZCCHC18 SLC46A1 FRMPD3 TRIM7 VSIG10L MXI1 CMTM4 MLKL KANK1 HIF3A RUMY3 RNASE6 MST1 MAP1LC3A FXYD5 IL1R1 IFITM1 DGKG FCER1G GSN LCN2 GSTM4 GLIPR1 CD8A OBSCN
FOS ISYNA1 GSTM2 CXCL3 KLHL32 ATP7B MUC16 TCL1B CCDC85C LRRN2 CD14 HIPK2 PADI4 PLCH2 MME DBNDD1 PPM1J KCNE3 RBFOX3 VSIG1 CXCL16 TPTEP2-CSNK1E PSG9 PECAM1 SPP1
TSSK3 SYNGR1 WNT2B LAMA5 CCDC154 FBRSL1 S100A9 TLE2 NT5E GPR157 CD9 KLHL30 TNXA RAP1GAP2 ABTB1 PDE4B KLRK1 BORCS8-MEF2B GNG7 DUSP1 SIK1 OTUD1 JSRP1 SAP25 EPB41L3
HK3 BNC2 ITGA5 TSPAN2 PTX3 ESPNL PODXL PGGHG NR3C2 SLC22A15 OR2A4 MRC1 CDKN2D PLBD1 LIG1 FCN1 JAML ANG CBX7 ACP5 DSG3 AVIL EFCAB12 SLC2A5 ABCA2
ITGA10 PSG7 MEF2B ADAM22 CEBPE DYSF CEACAM6 ADGRG1 FBXL16 AHI1 FBXO32 CCSAP LYZ SCN3A RHPN1 CFAP44 ACSM1 PLEKHA6 CRACR2B ASIC3 ZMYND10 NLRP1 ARAP3 ZMYND15 PTPRS
CD55 SNED1 AGER CTSF CEACAM7 PLCD1 AK1 P2RX1 IFITM3 GPR183 DERL3 CRIM1 TRIB2 FCMR KBTBD12 CFAP70 RUMY1 FBLN7 ACER2 MS4A3 KCNH2 GDPD5 TNXB RASA3 MYO15B
GLI1 PBXIP1 CD5 GEM C5AR1 MCF2L TNFRSF1A ACSM3 TGFBI CAMK2N1 CR1L KLK4 FXYD7 SDC3 GCM1 PDE3B TMEM71 ENAM TMEM86A MYOM1 GAB2 HRK SNTA1 PLA2G4B CNTNAP2
CPT1C REM2 TSPYL2 NKD1 MAP2K6 SLC23A3 PRCD ROM1 NUDT17 OR2A7 GPER1 OLFM4 KLHL2 LTF FN3K ROR1 PARVG FGFRL1 LCN8 BTNL9 RTKN2 TK2 ESR2 MTCL1 ANO9
TSC22D3 AMY1B ATL1 MAMLD1 MLLT3 CERCAM BMP6 SLCO4A1 KLF2 CCL2 TIGD3 NR4A1 SALL2 ABCB1 MYT1 TACC3 PIANP LTBP2 CD247 ADGRG3 ANXA2R STRCP1 HLX SLC4A11 RAB37
ELFN2 RNASE4 KLF7
